Organism: Drosophila melanogaster
Source: Alliance of Genome Resources curated wild-type expression

Genes expressed here (1):
- VGlut (Vesicular glutamate transporter): (adult stage, in situ reporter) PMID:21573163

Structure: translobula plate neuron Tlp1
Translobula plate neuron that receives input mainly in around 20 columns of lobula plate layer 4, but also layers 2-3 (Nern et al., 2025). There are also a smaller number of presynapses in the lobula plate, particularly in layer 4 (Nern et al., 2025). In the lobula, it has pre- and post-synapses mainly in layers 4-5A, spanning around 5 columns (Nern et al., 2025). It is a glutamatergic neuron (Raghu and Borst, 2011). There are around 65-70 of these cells per hemisphere (Nern et al., 2025).
Identifier: FBbt:00003891
Synonyms: Tlp1; Tpl1; translobula plate neuron Tlp12; translobula-plate neuron Tlp1; translobula-plate neuron Tpl1; translobullar plate neuron Tlp1
Parent terms: is a translobula plate neuron; is a adult glutamatergic neuron
